Organism: Homo sapiens
Source: Harmonizome dataset InterPro Predicted Protein Domain Annotations
Set type: protein domain
Association: protein-protein domain associations by sequence similarity to domain signatures
Measurement: association by computational motif search

Genes (65):
NFXL1, ZMYND11, BAZ1A, TRIM66, PHF20L1, PHF1, SP140L, PHF24, SHPRH, NSD2, KDM2A, KDM5D, JADE3, CHD3, PYGO1, SP140, KDM5A, FBXL19, KDM5B, KDM7A, TCF19, AIRE, PHF20, MLLT6, CXXC1,
NSD1, ZMYND8, BRPF3, DIDO1, BRPF1, TAF3, G2E3, NSD3, NFX1, KMT2E, TRIM24, ING5, BAZ1B, PHF2, MTF2, TRIM28, ING1, MLLT10, PHF21A, JADE1, ING4, PHF14, ASH1L, CHD5, SP110,
BRD1, ING3, KDM5C, TRIM33, INTS12, PYGO2, PHF19, PHF8, JADE2, BPTF, CHD4, RSF1, PHF3, PHF12, ING2

Gene set: Zinc finger, PHD-type, conserved site
Link: https://www.ebi.ac.uk/interpro/entry/IPR019786
